# ZFAT (zinc finger and AT-hook domain containing)

Organism: Homo sapiens
Source: ChEA3 tissue library, skin
Content: genes co-expressed with the factor in samples of this tissue

Co-expressed genes (300):
TEX101, MTCO1P55, SLC7A15P, MCF2L, SP7, ZNF705CP, RP13-726E6.2, RP11-241F15.5, CRACD, RP11-395I6.1, NDUFA5P10, OR2B7P, FAM166AP4, IQCE, CLCP1, BSNDP3, RP11-781M16.1, RP11-374M1.11, CTD-2258A20.3, RPSAP65, RP11-693I21.1, PHB1P2, CYP2G1P, OR5AK1P, CTD-3145H4.1,
RP11-701B6.1, ELOA3P, CICP16, CCDC154, RP11-341G5.2, GHSR, TRAK2, NAV2, MYO9B, RP11-84A14.6, RP11-548K12.7, CFAP61, RP11-497H16.5, REXO1L12P, IGLCOR22-1, RP5-1147A1.1, AC073850.6, RASSF3, CROCC, KRT8P50, EZHIP, RP11-22B23.1, OR52I1, RP11-503I22.2, RP11-505P4.5,
OR2B8, RP11-598D12.4, OR51A9P, MTND1P5, RP11-109E12.4, RP11-118M12.2, HLA-S, RP11-640A1.4, IGHVIII-20-2, AP000567.27, CTD-2027G2.1, CLUHP8, ADAM24P, SIGLEC21P, RP11-955H22.4, SNAPC5P1, RP11-536C10.19, AC005178.1, MTND5P4, CHMP1AP1, ADIG, OR4A2P, RP11-44N17.2, FTH1P27, RP11-539D10.2,
DEFB113, RP11-690C23.5, DUX4L33, RESP18, RP11-776A13.2, RP11-495P10.4, SERPINA2, SPATA31D2P, TEKTL1, AC103564.6, DUX4L17, GUCY2GP, TM4SF5, HMGB3P13, GPR45, RP11-179D22.1, FAM27E2, OR5AC4P, WIZP1, VN1R5, OR5AC1, SLC6A18, RBMXL2, CEACAM16, RPS6KA2,
OR4H12P, OR2T2, OR10AD1, RP11-242C24.3, SLC9B1P4, OR8A1, CICP18, FSCB, EBAG9P1, UROC1, PTCHD3P2, HERC2, ENO1P2, KRT8P42, CICP19, TPCN2, TRPM1, BPIFB9P, ACTL7B, OCA2, FAM90A8, RP11-77B22.1, CYP11B1, ALLC, RP4-680D5.4,
RP11-698E18.1, OR51C4P, MTND1P29, RP11-60C6.6, POLR3KP2, RBPJL, TPST2P1, CTD-2501O3.2, FAM30C, CYP2G2P, SPATA31B1P, SNX18P24, RP11-25D10.2, RP13-395E19.4, BAHCC1, ITPKB, CH507-254M2.5, FIGLA, PHACTR1, GNAT3, TEKTIP1, MTND1P34, DBIP2, EIF4BP4, RP11-719L21.1,
PRAMEF12, TARDBPP1, TBC1D16, DUX4L32, RANP9, RP11-613H2.1, OR1AA1P, RP1-188K17.2, OR52M2P, SPATA31D3, OR51H1, C20orf202, NPM2, DUX4L19, AC092568.1, GPR31, CLUHP10, RP11-807E13.3, RARRES2P11, KRT8P28, RP11-346C16.2, GAD2, THAP12P8, RP11-696L21.2, RP11-74K11.1,
ANP32D, FAM8A4P, RP11-757O6.4, OR7E87P, OR2AT4, RTEL1P1, OR6B2, RPS7P2, KRT8P46, SLC22A24, GML, RP11-501M7.1, GAB4, HMGB3P32, CCN3, TRGV9, RP11-62G11.1, CORO7-PAM16, DUX4L28, FAM177A1P1, HAPLN2, TBXT, RP11-182E14.1, ABR, OR52P2P,
AC087499.7, OR52B1P, ZNF519P3, IL27, FLYWCH1P1, MTND5P8, AC097499.2, CR848007.5, OR6C68, KCNAB2, SDR42E1P5, RP11-434D2.8, RP11-691F15.1, RP11-359P18.8, AC009969.1, RP11-97F8.1, RP11-12D5.2, C10orf90, FECHP1, IL4, GXYLT1P2, KB-226F1.5, RPL7P3, BMP15, SNX8,
RP11-583F24.4, MTND5P40, DUX4, BTNL3, AC152010.1, CTXN2, RP11-585F1.8, GSTA6P, RP11-164N20.2, FTLP18, RP11-810P12.6, RP4-657M3.2, RPL12P45, AC023347.2, OR4A41P, DIRAS1, RP11-281P11.1, DEFB126, MTND2P3, LMX1A, OR7E108P, PLA2G12AP2, PRUNE2, FRG2GP, RAP1GAP,
RP11-137P24.5, PNLIPRP2, RP11-61G24.1, RGS21, RP1-90J4.2, RP11-323I14__A.1, RP11-338C15.2, OR5K4, AL513122.1, TSPY5P, OR9I3P, LHB, VN1R6P, OR3A3, COL6A4P2, AC005722.4, THA1P, AC006987.4, CEACAMP4, SALL4P6, MTND1P6, ABCB5, PABPC1P13, PTCRA, C16orf90,
CH17-13I23.2, OR55B1P, DMRTC1B, GAPDHP54, OR4A10P, RP11-460B17.1, PGLYRP2, KRT18P2, RP11-758N13.3, TRAV1-1, APOLD1, OR1G1, AC015688.3, MYO10, IGHV7-81, CHAT, AE000660.4, MSGN1, CCDC42, RP11-12A20.6, MARK2P15, RP11-23J9.3, SPINT3, OR7E116P, MESTP3
